Organism: Canis lupus familiaris
Source: Gene Ontology annotations
Aspect: molecular function
Evidence codes: IEA electronic annotation

Genes annotated directly: enables, IEA (13):
- A0A8I3NAJ9
- A0A8I3NNM6
- A0A8I3PSY6
- AK1 (adenylate kinase 1)
- AK2 (adenylate kinase 2)
- AK3 (adenylate kinase 3)
- AK4 (adenylate kinase 4)
- AK5 (adenylate kinase 5)
- AK7 (adenylate kinase 7)
- AK8 (adenylate kinase 8)
- CMPK1 (cytidine/uridine monophosphate kinase 1)
- LOC102157398 (GTP:AMP phosphotransferase AK3, mitochondrial-like)
- LOC611724 (adenylate kinase isoenzyme 1)

Further genes annotated to more specific terms (33):
LOC102156116, LOC102155863, NME4, UCKL1, TK1, A0A8I3NY31, NME7, DTYMK, NT5C2, PNKP, CLP1, NME2, UCK2, A0A8I3S4R2, DCK, NME9, UCK1, LOC106559724, CMPK2, LOC102151128, A0A8I3PX73, DGUOK, NME1, LOC483943, NME6,
LRGUK, TK2, AK6, LOC111091468, NME5, NOL9, ADK, GUK1

GO term: nucleobase-containing compound kinase activity
Catalysis of the transfer of a phosphate group, usually from ATP or GTP, to a nucleobase, nucleoside, nucleotide or polynucleotide substrate.
Identifier: GO:0019205
Parent terms: is a kinase activity
Child terms with annotated genes: nucleoside diphosphate kinase activity (23); deoxynucleoside kinase activity (4); nucleoside kinase activity (5); nucleoside triphosphate adenylate kinase activity (4); deoxynucleoside phosphate kinase activity, ATP as phosphate donor (5); nucleoside monophosphate kinase activity (18); nucleoside phosphotransferase activity (2); polynucleotide 5'-hydroxyl-kinase activity (3)
